Organism: Homo sapiens
Source: ChEA3, ARCHS4 co-expression library
Content: the 300 genes whose expression follows the factor's most closely across public RNA-seq samples

Co-expressed genes (300):
BPTF, HECTD4, SMG1, MACF1, KMT2C, KMT2D, WNK1, SPEN, HUWE1, UBR4, SRRM2, YLPM1, EP300, PRRC2C, KIAA1328, ARID1A, SETD5, PRRC2B, POGZ, GATAD2B, RPAP2, TRRAP, SRCAP, ZNF609, CREBBP,
KAT6A, DDX17, HERC1, NSD1, NFAT5, SFT2D2, SYNE2, ASH1L, TNRC6B, ARID1B, BIRC6, MED13L, TAOK1, MIPOL1, ANKRD17, NKTR, VPS13D, UBR5, RBM33, NR2C2, UBN2, MTCL2, SMG1P1, CHD6, MSI2,
HERC2, DICER1, FRK, MYCBP2, BLTP1, ASTN2, WDFY3, ATP9B, ALMS1, CLASP1, USP34, USP24, POLR2J3, NF1, INTU, LRRC37A4P, AFF4, FSIP2, ADAMTSL3, BOD1L1, PRPF8, PEAK1, ANKRD11, DYNC1H1, ARHGAP21,
NPIPA1, NSD2, NEDD4, VPS13B, SFPQ, NIPBL, PHIP, KANSL1, AKAP9, TAF1, SUGP2, ZBTB37, PCM1, TPTE2, PCLO, GOLGB1, TCF20, BLOC1S6, ATM, BDP1, UTRN, KCNB1, RNF169, RERE, TIGD1,
MGA, CHD2, DDX6, PRDM2, AAK1, SETD2, SZT2, KIF1B, TANC2, NCOA6, RPRD2, ANKRD36, FAM228B, CEP164P1, UNC80, MDN1, REV3L, AKAP11, ARHGAP35, LMAN2, PRR14L, ARL17A, POLE, VPS13C, FRYL,
RBM25, CHD7, SON, MICAL3, SERF2, SHPRH, EIF4G3, MED13, SMARCC2, MTRNR2L6, HIPK2, PCNT, GSE1, CDK12, SYNGAP1, SYNE1, MYDGF, QSER1, HELZ, KALRN, HCFC1, AGO3, WAC, POU2F1, SMG1P3,
RFX7, TTC3, BAZ2A, CELSR3, ZNF704, ATXN3, GPX4, MTRNR2L8, TPR, ZNF445, BAZ1B, ZNF37BP, COPE, ARHGEF12, PRKDC, MDM4, ZNF37A, GTF2I, GPATCH2L, USF3, CIT, CNOT1, MTRNR2L1, AP2S1, CHD3,
EP400, KDM3B, SLC35E2B, GSTO1, STARD9, RALGAPA1, FOXK1, TNKS, NUFIP2, PRELID1, GOLGA8A, RBBP6, PCNX1, CACNA1A, BCAP31, ELK4, PPIB, TRIM33, GNG5, ARHGAP32, ERC1, HIPK1, ANKHD1, EIF6, RHOC,
ABI2, TUT4, ODF2L, ADRM1, GSK3B, ATG2B, CCDC88A, SNRPB, CHD8, OAZ1, BAZ2B, NFASC, WDPCP, AGAP1, HERC2P9, SPTAN1, BCOR, NIN, LRRC37A2, ZNF8, MBD5, NUMA1, KDM2A, HNRNPU, PPP4C,
NBEA, UQCRC1, PNOC, AURKAIP1, SCAF8, CCDC14, ZC3H11A, DST, GPATCH8, SULT1B1, SMARCC1, POM121C, JMJD1C, KIAA1549, ATP6V0E1, MLLT6, HLA-DQA1, SREK1, LARP1, PRDX1, AUTS2, TNRC6C, HIVEP2, MYSM1, LCOR,
CFL1, LUC7L3, LRBA, SIK3, OGT, TSPO, ZNF587, KAT6B, PTPRD, TAX1BP3, PFN1, PPP1CA, ARHGEF9, PRDX5, CELF1, CD63, ZNF621, PSMB1, PLCG1, ARF5, DDHD1, CHD9, CHD4, LNPEP, YEATS2,
SEC61B, S100A11, TRIM44, ZNF562, SP1, KIDINS220, TRIO, NCAM1, AFDN, VPS13A, MYL12A, CBX5, MARF1, LENG8, DGKH, CBL, BRWD3, RBM26, SFSWAP, CLASP2, POM121, FAM193A, OGA, ZNF608, PARK7

Transcription factor: KMT2A (lysine methyltransferase 2A)
